GO term: nuclear ubiquitin ligase complex
Species: Arabidopsis thaliana
Database: Gene Ontology annotations
Description: A ubiquitin ligase complex found in the nucleus.
Identifier: GO:0000152
Parent terms: is a ubiquitin ligase complex; is a nuclear protein-containing complex
Child terms with annotated genes: anaphase-promoting complex (24); PRC1 complex (3); nuclear SCF ubiquitin ligase complex (1)
Aspect: cellular component
Evidence codes: IPI physical interaction; TAS traceable author statement

Genes annotated directly (2):
- COP1 (Transducin/WD40 repeat-like superfamily protein): part of, TAS PMID:10839542
- KIN10 (SNF1 kinase homolog 10): part of, IPI with PRL1 PMID:11387208

Further genes annotated to more specific terms (28):
AT2G11890, RING1A, GRH1, AT1G06590, EMB2771, CDC20.1, CDC20.3, CDC20.5, FZR2, APC8, AT3G63270, APC4, APC7, CCS52A2, FZR3, APC6, RING1B, CDC20.2, APC10, HBT, CDC20.4, CDC27a, AT5G26640, AT5G63135, APC11,
APC2, BNS, AT5G27945
